Organism: Homo sapiens
Source: miEAA, miRPathDB GO Biological process mature

microRNAs (2):
- hsa-miR-1246
- hsa-miR-210-3p

microRNA set: negative regulation of microtubule polymerization or depolymerization
